Transcription factor: SUPT5H (SPT5 homolog, DSIF elongation factor subunit) (part 1 of 4)
Species: Homo sapiens
Database: TFLink, small- and large-scale evidence

Targets (13567):
A1BG, A2M, A3GALT2, AAAS, AACS, AADAT, AAGAB, AAK1, AAMDC, AAMP, AANAT, AAR2, AARD, AARS1, AARS2, AARSD1, AASDH, AASDHPPT, AATF, ABAT, ABCA1, ABCA2, ABCA3, ABCA4, ABCA5,
ABCA7, ABCB10, ABCB6, ABCB7, ABCB8, ABCB9, ABCC1, ABCC10, ABCC2, ABCC3, ABCC4, ABCC5, ABCD1, ABCD3, ABCD4, ABCE1, ABCF1, ABCF2, ABCF3, ABCG1, ABCG2, ABCG4, ABHD1, ABHD10, ABHD11,
ABHD12, ABHD13, ABHD14A, ABHD14A-ACY1, ABHD14B, ABHD15, ABHD16A, ABHD17A, ABHD17B, ABHD17C, ABHD18, ABHD2, ABHD3, ABHD4, ABHD5, ABHD6, ABHD8, ABI1, ABI2, ABI3, ABI3BP, ABITRAM, ABL1, ABL2, ABLIM1,
ABLIM2, ABLIM3, ABR, ABRACL, ABRAXAS1, ABRAXAS2, ABT1, ABTB1, ABTB2, ABTB3, ACAA1, ACAA2, ACACA, ACACB, ACAD10, ACAD11, ACAD8, ACAD9, ACADM, ACADS, ACADSB, ACADVL, ACAP1, ACAP2, ACAP3,
ACAT1, ACAT2, ACBD3, ACBD4, ACBD5, ACBD6, ACBD7, ACCS, ACD, ACE, ACER2, ACER3, ACHE, ACIN1, ACKR2, ACKR3, ACLY, ACO1, ACO2, ACOT1, ACOT11, ACOT13, ACOT2, ACOT7, ACOT8,
ACOT9, ACOX1, ACOX2, ACOX3, ACOXL, ACP1, ACP2, ACP3, ACP6, ACP7, ACSF2, ACSF3, ACSL1, ACSL3, ACSL4, ACSL5, ACSL6, ACSM3, ACSS2, ACTA2, ACTB, ACTG1, ACTG2, ACTL6A, ACTL8,
ACTMAP, ACTN1, ACTN2, ACTN3, ACTN4, ACTR10, ACTR1A, ACTR1B, ACTR2, ACTR3, ACTR3B, ACTR3C, ACTR5, ACTR6, ACTR8, ACTRT3, ACVR1, ACVR1B, ACVR1C, ACVR2A, ACVR2B, ACY1, ACYP1, ACYP2, ADA,
ADA2, ADAD2, ADAM10, ADAM11, ADAM15, ADAM17, ADAM19, ADAM22, ADAM23, ADAM32, ADAM8, ADAM9, ADAMTS1, ADAMTS10, ADAMTS13, ADAMTS14, ADAMTS15, ADAMTS17, ADAMTS3, ADAMTS4, ADAMTS5, ADAMTS6, ADAMTS7, ADAMTSL3, ADAMTSL4,
ADAMTSL5, ADAP1, ADAP2, ADAR, ADARB1, ADARB2, ADAT1, ADAT2, ADAT3, ADCK1, ADCK2, ADCK5, ADCY2, ADCY3, ADCY6, ADCY7, ADCY9, ADD1, ADD2, ADD3, ADGRA2, ADGRA3, ADGRB1, ADGRB2, ADGRB3,
ADGRD1, ADGRE1, ADGRE2, ADGRE3, ADGRE5, ADGRF2P, ADGRF3, ADGRG1, ADGRG3, ADGRG5, ADGRG6, ADGRG7, ADGRL1, ADGRV1, ADH5, ADHFE1, ADI1, ADIPOR1, ADIPOR2, ADIRF, ADISSP, ADK, ADM, ADM2, ADNP,
ADNP2, ADO, ADORA1, ADORA2A, ADORA2B, ADPGK, ADPRHL1, ADPRM, ADPRS, ADRA2B, ADRA2C, ADRB1, ADRM1, ADSL, ADSS1, ADSS2, ADTRP, AEBP1, AEBP2, AEN, AFAP1, AFAP1L1, AFAP1L2, AFDN, AFF1,
AFF3, AFF4, AFG1L, AFG2A, AFG2B, AFG3L2, AFMID, AFTPH, AGA, AGAP1, AGAP2, AGAP3, AGAP6, AGBL2, AGBL3, AGBL5, AGER, AGFG1, AGFG2, AGGF1, AGK, AGL, AGMAT, AGO1, AGO2,
AGO3, AGO4, AGPAT1, AGPAT2, AGPAT3, AGPAT4, AGPAT5, AGPS, AGRN, AGTPBP1, AGTRAP, AGXT2, AHCTF1, AHCY, AHCYL1, AHCYL2, AHDC1, AHI1, AHNAK, AHNAK2, AHR, AHRR, AHSA1, AHSA2P, AIDA,
AIF1, AIF1L, AIFM1, AIFM2, AIG1, AIM2, AIMP1, AIMP2, AIP, AIRIM, AJUBA, AK1, AK2, AK3, AK4, AK5, AK6, AK7, AK8, AK9, AKAP1, AKAP10, AKAP11, AKAP12, AKAP13,
AKAP17A, AKAP19, AKAP3, AKAP5, AKAP7, AKAP8, AKAP8L, AKAP9, AKIP1, AKIRIN1, AKIRIN2, AKNA, AKNAD1, AKR1A1, AKR1B1, AKR1B15, AKR1C1, AKR1C2, AKR1D1, AKR1E2, AKR7A2, AKT1, AKT1S1, AKT2, AKT3,
AKTIP, ALAD, ALAS1, ALCAM, ALDH16A1, ALDH18A1, ALDH1A2, ALDH1A3, ALDH1B1, ALDH1L2, ALDH2, ALDH3A1, ALDH3A2, ALDH3B1, ALDH4A1, ALDH5A1, ALDH6A1, ALDH7A1, ALDH9A1, ALDOA, ALDOC, ALG1, ALG10, ALG10B, ALG11,
ALG12, ALG13, ALG14, ALG1L2, ALG2, ALG3, ALG5, ALG6, ALG8, ALG9, ALK, ALKBH1, ALKBH2, ALKBH3, ALKBH4, ALKBH5, ALKBH6, ALKBH7, ALKBH8, ALMS1, ALOX12, ALOX12B, ALOX5, ALOX5AP, ALOXE3,
ALPK1, ALPK2, ALPL, ALS2, ALS2CL, ALYREF, AMACR, AMBRA1, AMD1, AMDHD1, AMDHD2, AMER1, AMFR, AMH, AMIGO1, AMIGO2, AMIGO3, AMMECR1, AMMECR1L, AMN, AMN1, AMOTL1, AMOTL2, AMPD2, AMPD3,
AMT, AMZ1, AMZ2, ANAPC1, ANAPC10, ANAPC11, ANAPC13, ANAPC15, ANAPC16, ANAPC2, ANAPC4, ANAPC5, ANAPC7, ANG, ANGEL1, ANGEL2, ANGPT1, ANGPTL4, ANGPTL6, ANK1, ANK2, ANK3, ANKAR, ANKDD1A, ANKEF1,
ANKFY1, ANKH, ANKHD1, ANKHD1-EIF4EBP3, ANKIB1, ANKLE1, ANKLE2, ANKMY1, ANKMY2, ANKRA2, ANKRD10, ANKRD11, ANKRD12, ANKRD13A, ANKRD13B, ANKRD13C, ANKRD13C-DT, ANKRD13D, ANKRD16, ANKRD17, ANKRD18A, ANKRD18B, ANKRD20A4P, ANKRD20A8P, ANKRD22,
ANKRD23, ANKRD24, ANKRD26, ANKRD27, ANKRD28, ANKRD29, ANKRD31, ANKRD33B, ANKRD34A, ANKRD35, ANKRD36, ANKRD36B, ANKRD36C, ANKRD37, ANKRD39, ANKRD40, ANKRD40CL, ANKRD42, ANKRD44, ANKRD46, ANKRD49, ANKRD50, ANKRD52, ANKRD53, ANKRD54,
ANKRD6, ANKRD63, ANKRD7, ANKRD9, ANKS1A, ANKS1B, ANKS3, ANKS6, ANKUB1, ANKZF1, ANLN, ANO10, ANO4, ANO6, ANO7, ANO8, ANO9, ANP32A, ANP32B, ANP32E, ANTKMT, ANTXR1, ANTXR2, ANXA1, ANXA11,
ANXA2, ANXA2R, ANXA4, ANXA5, ANXA6, ANXA7, ANXA8L1, ANXA9, AOAH, AOC2, AOPEP, AP1AR, AP1B1, AP1G1, AP1G2, AP1M1, AP1M2, AP1S1, AP1S2, AP1S3, AP2A1, AP2A2, AP2B1, AP2M1, AP2S1,
AP3B1, AP3B2, AP3D1, AP3M1, AP3M2, AP3S1, AP3S2, AP4B1, AP4E1, AP4M1, AP4S1, AP5B1, AP5M1, AP5S1, AP5Z1, APAF1, APBA1, APBA3, APBB1, APBB1IP, APBB2, APBB3, APC, APC2, APCDD1L,
APEH, APEX1, APEX2, APH1A, APH1B, API5, APIP, APLF, APLN, APLP1, APLP2, APMAP, APOBEC3B, APOBEC3C, APOBEC3D, APOBEC3F, APOBEC3G, APOE, APOL1, APOL2, APOL3, APOL6, APOLD1, APOM, APOO,
APOOL, APP, APPBP2, APPL1, APPL2, APRT, APTX, AQP10, AQP11, AQP3, AQP5, AQP6, AQR, AR, ARAF, ARAP1, ARAP2, ARAP3, ARB2A, ARC, ARCN1, AREG, AREL1, ARF1, ARF3,
ARF4, ARF5, ARF6, ARFGAP1, ARFGAP2, ARFGAP3, ARFGEF1, ARFGEF2, ARFGEF3, ARFIP1, ARFIP2, ARFRP1, ARG1, ARG2, ARGLU1, ARHGAP1, ARHGAP10, ARHGAP11A, ARHGAP11B, ARHGAP12, ARHGAP15, ARHGAP17, ARHGAP18, ARHGAP19, ARHGAP21,
ARHGAP22, ARHGAP23, ARHGAP24, ARHGAP25, ARHGAP26, ARHGAP27, ARHGAP28, ARHGAP29, ARHGAP30, ARHGAP32, ARHGAP33, ARHGAP4, ARHGAP40, ARHGAP42, ARHGAP44, ARHGAP45, ARHGAP5, ARHGAP6, ARHGAP8, ARHGAP9, ARHGDIA, ARHGDIB, ARHGEF1, ARHGEF10, ARHGEF11,
ARHGEF12, ARHGEF16, ARHGEF17, ARHGEF18, ARHGEF19, ARHGEF2, ARHGEF25, ARHGEF26, ARHGEF28, ARHGEF3, ARHGEF37, ARHGEF39, ARHGEF4, ARHGEF40, ARHGEF6, ARHGEF7, ARHGEF9, ARID1A, ARID1B, ARID2, ARID3A, ARID3B, ARID3C, ARID4A, ARID4B,
ARID5A, ARID5B, ARIH1, ARIH2, ARIH2OS, ARK2C, ARK2N, ARL1, ARL10, ARL11, ARL13B, ARL14EP, ARL15, ARL16, ARL17A, ARL2, ARL2-SNX15, ARL2BP, ARL3, ARL4A, ARL4C, ARL4D, ARL5A, ARL5B, ARL6,
ARL6IP1, ARL6IP4, ARL6IP5, ARL6IP6, ARL8A, ARL8B, ARL9, ARLN, ARMC1, ARMC10, ARMC2, ARMC3, ARMC5, ARMC6, ARMC7, ARMC8, ARMC9, ARMCX2, ARMCX3, ARMCX4, ARMCX5, ARMCX6, ARMH1, ARMH3, ARMH4,
ARNT, ARNT2, ARPC1A, ARPC1B, ARPC2, ARPC3, ARPC4, ARPC4-TTLL3, ARPC5, ARPC5L, ARPIN, ARPIN-AP3S2, ARPP19, ARPP21, ARRB1, ARRB2, ARRDC1, ARRDC2, ARRDC3, ARRDC4, ARSA, ARSB, ARSG, ARSJ, ARSK,
ART5, ARTN, ARV1, ARVCF, AS3MT, ASAH1, ASAH2B, ASAP1, ASAP2, ASAP3, ASB1, ASB13, ASB14, ASB3, ASB6, ASB7, ASB8, ASB9, ASCC1, ASCC2, ASCC3, ASDURF, ASF1A, ASF1B, ASGR1,
ASH1L, ASH2L, ASIC1, ASIP, ASL, ASMTL, ASNS, ASNSD1, ASPDH, ASPH, ASPHD1, ASPHD2, ASPM, ASPNAT, ASPSCR1, ASRGL1, ASS1, ASTE1, ASTL, ASTN2, ASXL1, ASXL2, ATAD1, ATAD2, ATAD2B,
ATAD3A, ATAD3B, ATAD5, ATAT1, ATE1, ATF1, ATF2, ATF3, ATF4, ATF5, ATF6, ATF6B, ATF7, ATF7-NPFF, ATF7IP, ATF7IP2, ATG10, ATG101, ATG12, ATG13, ATG14, ATG16L1, ATG16L2, ATG2A, ATG2B,
ATG3, ATG4A, ATG4B, ATG4C, ATG4D, ATG5, ATG7, ATG9A, ATG9B, ATIC, ATL1, ATL2, ATL3, ATM, ATMIN, ATN1, ATOH1, ATOSA, ATOSB, ATOX1, ATP10D, ATP11A, ATP11B, ATP11C, ATP13A1,
ATP13A2, ATP13A3, ATP13A4, ATP1A1, ATP1A3, ATP1B1, ATP1B2, ATP1B3, ATP23, ATP2A1, ATP2A2, ATP2A3, ATP2B1, ATP2B4, ATP2C1, ATP2C2, ATP4A, ATP5F1A, ATP5F1B, ATP5F1C, ATP5F1D, ATP5F1E, ATP5IF1, ATP5MC1, ATP5MC2,
ATP5MC3, ATP5ME, ATP5MF, ATP5MF-PTCD1, ATP5MG, ATP5MGL, ATP5MJ, ATP5MK, ATP5PB, ATP5PD, ATP5PF, ATP5PO, ATP6AP1, ATP6AP1L, ATP6AP2, ATP6V0A1, ATP6V0A2, ATP6V0A4, ATP6V0B, ATP6V0C, ATP6V0D1, ATP6V0E1, ATP6V0E2, ATP6V1A, ATP6V1B1,
ATP6V1B2, ATP6V1C1, ATP6V1C2, ATP6V1D, ATP6V1E1, ATP6V1E2, ATP6V1F, ATP6V1G1, ATP6V1G2, ATP6V1G2-DDX39B, ATP6V1H, ATP7A, ATP7B, ATP8A1, ATP8B1, ATP8B2, ATP8B3, ATP8B4, ATP9B, ATPAF1, ATPAF2, ATPSCKMT, ATR, ATRAID, ATRIP,
ATRN, ATRNL1, ATRX, ATXN1, ATXN10, ATXN1L, ATXN2, ATXN2L, ATXN3, ATXN7, ATXN7L1, ATXN7L2, ATXN7L3, ATXN7L3B, AUH, AUNIP, AUP1, AURKA, AURKAIP1, AURKB, AURKC, AUTS2, AVEN, AVIL, AVL9,
AVPI1, AVPR2, AXDND1, AXIN1, AXIN2, AXL, AZI2, AZIN1, AZIN2, B2M, B3GALNT1, B3GALNT2, B3GALT4, B3GALT5, B3GALT6, B3GAT3, B3GLCT, B3GNT2, B3GNT3, B3GNT4, B3GNT5, B3GNT7, B3GNT8, B3GNT9, B4GALNT1,
B4GALNT3, B4GALNT4, B4GALT1, B4GALT2, B4GALT3, B4GALT4, B4GALT5, B4GALT6, B4GALT7, B4GAT1, B9D1, B9D2, BABAM1, BABAM2, BACE1, BACE2, BACH1, BACH2, BAD, BAG1, BAG2, BAG3, BAG4, BAG5, BAG6,
BAHCC1, BAHD1, BAIAP2, BAIAP2L1, BAIAP3, BAK1, BAMBI, BANF1, BANK1, BANP, BAP1, BAP18, BARD1, BASP1, BATF, BATF2, BATF3, BAX, BAZ1A, BAZ1B, BAZ2A, BAZ2B, BBC3, BBIP1, BBLN,
BBOF1, BBOX1, BBS1, BBS10, BBS12, BBS2, BBS4, BBS5, BBS7, BBS9, BBX, BCAM, BCAN, BCAP29, BCAP31, BCAR1, BCAR3, BCAS2, BCAS3, BCAS4, BCAT1, BCAT2, BCCIP, BCDIN3D, BCHE,
BCKDHA, BCKDHB, BCKDK, BCL10, BCL11A, BCL11B, BCL2, BCL2L1, BCL2L11, BCL2L12, BCL2L13, BCL2L2, BCL3, BCL6, BCL6B, BCL7A, BCL7B, BCL7C, BCL9, BCL9L, BCLAF1, BCOR, BCORL1, BCR, BCS1L,
BDH1, BDH2, BDNF, BDP1, BECN1, BEGAIN, BEND3, BEND4, BEND5, BEND6, BEND7, BEST1, BEST3, BET1, BET1L, BEX2, BEX3, BEX4, BFAR, BFSP1, BGLAP, BHLHA15, BHLHE23, BHLHE40, BHLHE41,
BICC1, BICD1, BICD2, BICDL1, BICDL2, BICRA, BICRAL, BID, BIK, BIN1, BIN2, BIN3, BIRC2, BIRC3, BIRC5, BIRC6, BIVM, BKGD, BLCAP, BLK, BLM, BLMH, BLNK, BLOC1S1, BLOC1S2,
BLOC1S3, BLOC1S4, BLOC1S5, BLOC1S5-TXNDC5, BLOC1S6, BLTP1, BLTP2, BLTP3A, BLTP3B, BLVRA, BLVRB, BLZF1, BMAL1, BMAL2, BMERB1, BMF, BMI1, BMP1, BMP2, BMP2K, BMP4, BMP5, BMP6, BMP7, BMP8A,
BMP8B, BMPR1A, BMPR1B, BMPR2, BMS1, BNC2, BNIP1, BNIP2, BNIP3, BNIP3L, BNIPL, BOC, BOD1, BOD1L1, BOK, BOLA1, BOLA3, BOP1, BORA, BORCS5, BORCS6, BORCS7, BORCS7-ASMT, BORCS8, BPGM,
BPHL, BPNT1, BPNT2, BPTF, BRAF, BRAP, BRAT1, BRCA1, BRCA2, BRCC3, BRD1, BRD10, BRD2, BRD3, BRD3OS, BRD4, BRD7, BRD8, BRD9, BRF1, BRF2, BRI3, BRI3BP, BRICD5, BRINP3,
BRIP1, BRIX1, BRK1, BRME1, BRMS1, BRMS1L, BROX, BRPF1, BRPF3, BRSK1, BRSK2, BRWD1, BRWD3, BSCL2, BSDC1, BSG, BSN, BSPRY, BST2, BTAF1, BTBD1, BTBD10, BTBD18, BTBD19, BTBD2,
BTBD3, BTBD6, BTBD7, BTBD8, BTBD9, BTD, BTF3, BTF3L4, BTG1, BTG2, BTG3, BTK, BTLA, BTN2A1, BTN2A2, BTN3A1, BTN3A2, BTN3A3, BTNL9, BTRC, BUB1, BUB1B, BUB3, BUD13, BUD23,
BUD31, BYSL, BZW1, BZW2, C10orf143, C10orf67, C11orf24, C11orf52, C11orf65, C11orf68, C11orf71, C11orf91, C11orf96, C11orf98, C12orf43, C12orf57, C12orf60, C12orf76, C14orf119, C14orf132, C14orf39, C14orf93, C15orf40, C15orf61, C16orf46,
C16orf54, C16orf86, C16orf95, C17orf100, C17orf107, C17orf113, C17orf58, C17orf67, C17orf75, C18orf21, C18orf32, C18orf54, C19orf12, C19orf25, C19orf33, C19orf38, C19orf44, C19orf47, C19orf48P, C19orf53, C19orf73, C19orf81, C1D, C1GALT1, C1GALT1C1,
C1GALT1C1L, C1orf105, C1orf116, C1orf122, C1orf159, C1orf167, C1orf174, C1orf198, C1orf21, C1orf210, C1orf216, C1orf35, C1orf50, C1orf52, C1orf53, C1orf56, C1orf74, C1QBP, C1QL1, C1QL4, C1QTNF2, C1QTNF6, C1R, C1RL, C1S,
C2, C20orf144, C20orf204, C20orf96, C21orf58, C21orf91, C22orf15, C22orf23, C22orf39, C22orf46P, C2CD2, C2CD2L, C2CD3, C2CD4A, C2CD4C, C2CD5, C2orf15, C2orf42, C2orf68, C2orf69, C2orf72, C2orf76, C2orf78, C2orf81, C2orf92,
C3, C3AR1, C3orf18, C3orf38, C3orf52, C3orf62, C3orf80, C3orf86P, C4BPB, C4orf33, C4orf36, C4orf46, C5, C5AR1, C5AR2, C5orf15, C5orf22, C5orf24, C5orf34, C5orf47, C5orf63, C6orf120, C6orf132, C6orf136, C6orf141,
C6orf47, C6orf52, C6orf62, C6orf89, C7orf25, C7orf57, C8B, C8G, C8orf33, C8orf44, C8orf48, C8orf58, C8orf76, C8orf82, C8orf88, C9, C9orf40, C9orf43, C9orf72, C9orf78, C9orf85, CA11, CA12, CA13, CA2,
CA8, CA9, CAAP1, CAB39, CAB39L, CABIN1, CABLES1, CABLES2, CABP1, CABYR, CACFD1, CACHD1, CACNA1A, CACNA1C, CACNA1D, CACNA1G, CACNA1H, CACNA2D1, CACNA2D2, CACNA2D4, CACNB1, CACNB2, CACNB3, CACNG6, CACNG8,
CACTIN, CACUL1, CACYBP, CAD, CADM1, CADM4, CADPS2, CAGE1, CALB2, CALCOCO1, CALCOCO2, CALCRL, CALD1, CALHM1, CALHM2, CALM1, CALM2, CALM3, CALML4, CALN1, CALR, CALR3, CALU, CAMK1, CAMK1D,
CAMK1G, CAMK2D, CAMK2G, CAMK2N1, CAMK2N2, CAMK4, CAMKK1, CAMKK2, CAMKMT, CAMLG, CAMSAP1, CAMSAP2, CAMSAP3, CAMTA1, CAMTA2, CAND1, CANT1, CANX, CAP1, CAP2, CAPG, CAPN1, CAPN10, CAPN12, CAPN14,
CAPN15, CAPN2, CAPN3, CAPN5, CAPN7, CAPNS1, CAPRIN1, CAPRIN2, CAPS, CAPS2, CAPZA1, CAPZA2, CAPZB, CARD10, CARD11, CARD14, CARD16, CARD19, CARD8, CARF, CARHSP1, CARINH, CARM1, CARMIL1, CARMIL2,
CARMIL3, CARNMT1, CARS1, CARS2, CASC3, CASD1, CASK, CASKIN1, CASKIN2, CASP1, CASP10, CASP2, CASP3, CASP4, CASP6, CASP7, CASP8, CASP9, CAST, CASTOR1, CASTOR3P, CASZ1, CAT, CATIP, CATSPER1,
CATSPERD, CATSPERE, CATSPERG, CATSPERQ, CAV1, CAV2, CAVIN1, CAVIN3, CBARP, CBFA2T2, CBFA2T3, CBFB, CBL, CBLB, CBLC, CBLL1, CBLN3, CBR1, CBR4, CBX1, CBX2, CBX3, CBX4, CBX5, CBX6,
CBX7, CBX8, CBY1, CC2D1A, CC2D1B, CC2D2A, CC2D2B, CCAR1, CCAR2, CCBE1, CCDC102A, CCDC102B, CCDC106, CCDC107, CCDC110, CCDC112, CCDC116, CCDC117, CCDC12, CCDC120, CCDC121, CCDC122, CCDC124, CCDC125, CCDC126,
CCDC127, CCDC13, CCDC134, CCDC136, CCDC137, CCDC138, CCDC14, CCDC142, CCDC144NL, CCDC146, CCDC148, CCDC149, CCDC15, CCDC150, CCDC152, CCDC154, CCDC157, CCDC159, CCDC160, CCDC163, CCDC167, CCDC169, CCDC17, CCDC171, CCDC174,
CCDC175, CCDC18, CCDC181, CCDC183, CCDC186, CCDC188, CCDC190, CCDC191, CCDC192, CCDC194, CCDC200, CCDC22, CCDC24, CCDC25, CCDC28A, CCDC28A-AS1, CCDC28B, CCDC3, CCDC30, CCDC32, CCDC33, CCDC34, CCDC38, CCDC39, CCDC40,
CCDC43, CCDC47, CCDC51, CCDC57, CCDC59, CCDC6, CCDC61, CCDC62, CCDC63, CCDC66, CCDC68, CCDC69, CCDC7, CCDC71, CCDC71L, CCDC74A, CCDC74B, CCDC77, CCDC78, CCDC80, CCDC82, CCDC83, CCDC85B, CCDC85C, CCDC86,
CCDC87, CCDC88A, CCDC88B, CCDC88C, CCDC9, CCDC90B, CCDC91, CCDC92, CCDC93, CCDC97, CCDC9B, CCER2, CCHCR1, CCL27, CCM2, CCM2L, CCN1, CCN2, CCN3, CCNA2, CCNB1, CCNB1IP1, CCNB2, CCNB3, CCNC,
CCND1, CCND2, CCND3, CCNDBP1, CCNE1, CCNE2, CCNF, CCNG1, CCNG2, CCNH, CCNI, CCNI2, CCNJ, CCNJL, CCNK, CCNL1, CCNL2, CCNO, CCNP, CCNQ, CCNT1, CCNT2, CCNY, CCNYL1, CCP110,
CCPG1, CCR3, CCR9, CCRL2, CCS, CCSAP, CCSER1, CCSER2, CCT2, CCT3, CCT4, CCT5, CCT6A, CCT6B, CCT7, CCT8, CCZ1, CCZ1B, CD109, CD151, CD163L1, CD164, CD164L2, CD19, CD1A,
CD1B, CD1C, CD1E, CD2, CD200R1, CD22, CD24, CD244, CD247, CD27, CD274, CD276, CD2AP, CD2BP2, CD300LG, CD320, CD33, CD34, CD3D, CD3E, CD3G, CD4, CD40, CD44, CD46,
CD47, CD48, CD52, CD53, CD55, CD58, CD59, CD63, CD68, CD69, CD70, CD72, CD74, CD79B, CD80, CD81, CD82, CD83, CD84, CD86, CD9, CD96, CD99, CD99L2, CDA,
CDADC1, CDAN1, CDC123, CDC14A, CDC14B, CDC16, CDC20, CDC20B, CDC23, CDC25A, CDC25B, CDC25C, CDC26, CDC27, CDC34, CDC37, CDC37L1, CDC40, CDC42, CDC42BPA, CDC42BPB, CDC42BPG, CDC42EP1, CDC42EP2, CDC42EP3,
CDC42EP4, CDC42SE1, CDC42SE2, CDC45, CDC50A, CDC5L, CDC6, CDC7, CDC73, CDCA2, CDCA3, CDCA4, CDCA5, CDCA7, CDCA7L, CDCA8, CDCP1, CDH1, CDH10, CDH12, CDH13, CDH15, CDH18, CDH2, CDH22,
CDH24, CDH26, CDH3, CDH4, CDHR2, CDHR3, CDHR5, CDIN1, CDIP1, CDIPT, CDK1, CDK10, CDK11A, CDK11B, CDK12, CDK13, CDK14, CDK16, CDK17, CDK18, CDK19, CDK2, CDK20, CDK2AP1, CDK2AP2,
CDK3, CDK4, CDK5, CDK5R1, CDK5R2, CDK5RAP1, CDK5RAP2, CDK5RAP3, CDK6, CDK7, CDK8, CDK9, CDKAL1, CDKL1, CDKL2, CDKL3, CDKL4, CDKL5, CDKN1A, CDKN1B, CDKN1C, CDKN2A, CDKN2AIP, CDKN2B, CDKN2C,
CDKN2D, CDKN3, CDNF, CDO1, CDON, CDPF1, CDR2, CDR2L, CDS1, CDS2, CDT1, CDV3, CDYL, CDYL2, CEACAM19, CEACAM21, CEACAM7, CEBPA, CEBPE, CEBPG, CEBPZ, CEBPZOS, CECR2, CELF1, CELF2,
CELF4, CELF5, CELF6, CELSR1, CELSR2, CELSR3, CEMIP, CEMIP2, CEMP1, CENATAC, CEND1, CENPA, CENPB, CENPBD1P, CENPC, CENPE, CENPF, CENPH, CENPI, CENPK, CENPL, CENPM, CENPN, CENPO, CENPP,
CENPQ, CENPS, CENPS-CORT, CENPT, CENPU, CENPV, CENPW, CENPX, CEP104, CEP112, CEP120, CEP126, CEP128, CEP131, CEP135, CEP152, CEP162, CEP164, CEP170, CEP170B, CEP19, CEP192, CEP20, CEP250, CEP290,
CEP295, CEP350, CEP41, CEP43, CEP44, CEP55, CEP57, CEP57L1, CEP63, CEP68, CEP70, CEP72, CEP76, CEP78, CEP83, CEP85, CEP85L, CEP89, CEP95, CEP97, CEPT1, CERCAM, CERK, CERS2, CERS4,
CERS5, CERS6, CERT1, CES2, CES3, CETN2, CETN3, CFAP119, CFAP126, CFAP141, CFAP157, CFAP161, CFAP184, CFAP20, CFAP206, CFAP20DC, CFAP210, CFAP221, CFAP251, CFAP263, CFAP298, CFAP298-TCP10L, CFAP300, CFAP36, CFAP410,
CFAP418, CFAP43, CFAP45, CFAP46, CFAP52, CFAP53, CFAP54, CFAP57, CFAP58, CFAP61, CFAP68, CFAP69, CFAP70, CFAP73, CFAP74, CFAP77, CFAP91, CFAP92, CFAP96, CFAP97, CFAP99, CFB, CFDP1, CFH, CFL1,
CFL2, CFLAR, CGAS, CGB2, CGB7, CGGBP1, CGN, CGNL1, CGREF1, CGRRF1, CHAC1, CHAC2, CHADL, CHAF1A, CHAF1B, CHAMP1, CHCHD1, CHCHD10, CHCHD2, CHCHD3, CHCHD4, CHCHD5, CHCHD6, CHCHD7, CHCT1,
CHD1, CHD1L, CHD2, CHD3, CHD4, CHD5, CHD6, CHD7, CHD8, CHD9, CHDH, CHEK1, CHEK2, CHERP, CHFR, CHI3L1, CHI3L2, CHIC1, CHIC2, CHID1, CHIT1, CHKA, CHKB, CHKB-CPT1B, CHLSN,
CHM, CHML, CHMP1A, CHMP1B, CHMP2A, CHMP2B, CHMP3, CHMP4A, CHMP4B, CHMP4C, CHMP5, CHMP6, CHMP7, CHN1, CHN2, CHORDC1, CHP1, CHPF, CHPF2, CHPT1, CHRAC1, CHRD, CHRM1, CHRNA1, CHRNA10,
CHRNA5, CHRNA7, CHRNA9, CHRNB1, CHRNB2, CHRNB4, CHRNE, CHRNG, CHST1, CHST10, CHST11, CHST12, CHST13, CHST14, CHST15, CHST2, CHST3, CHST4, CHST6, CHST7, CHST8, CHSY1, CHSY3, CHTF18, CHTF8,
CHTOP, CHUK, CHURC1, CHURC1-FNTB, CIAO1, CIAO2A, CIAO2B, CIAO3, CIAPIN1, CIB1, CIB2, CIBAR1, CIC, CIITA, CILK1, CILP2, CIMAP1A, CIMAP1B, CIMAP3, CIMIP2C, CIMIP5, CIMIP6, CINP, CIP2A, CIPC,
CIRBP, CIRSR, CISD1, CISD2, CISD3, CISH, CIT, CITED2, CITED4, CIZ1, CKAP2, CKAP2L, CKAP4, CKAP5, CKB, CKLF, CKLF-CMTM1, CKS1B, CKS2, CLASP1, CLASP2, CLASRP, CLBA1, CLCC1, CLCF1,
CLCN2, CLCN3, CLCN4, CLCN5, CLCN6, CLCN7, CLCNKA, CLCNKB, CLDN12, CLDN15, CLDN16, CLDN23, CLDN3, CLDN4, CLDN5, CLDN6, CLDN7, CLDND1, CLDND2, CLEC11A, CLEC16A, CLEC17A, CLEC2A, CLEC2B, CLEC2D,
CLEC4C, CLGN, CLHC1, CLIC1, CLIC2, CLIC3, CLIC4, CLIC5, CLINT1, CLIP1, CLIP2, CLIP3, CLIP4, CLK1, CLK2, CLK3, CLK4, CLMB, CLMN, CLMP, CLN3, CLN5, CLN6, CLN8, CLNK,
CLNS1A, CLOCK, CLP1, CLPB, CLPP, CLPSL2, CLPTM1, CLPTM1L, CLPX, CLSPN, CLSTN1, CLSTN3, CLTA, CLTB, CLTC, CLTCL1, CLU, CLUH, CLUL1, CLYBL, CMAS, CMBL, CMC1, CMC2, CMC4,
CMIP, CMPK1, CMPK2, CMSS1, CMTM3, CMTM4, CMTM6, CMTM7, CMTM8, CMTR1, CMTR2, CNBD2, CNBP, CNDP2, CNEP1R1, CNGA1, CNGA4, CNGB1, CNIH1, CNIH2, CNIH3, CNIH4, CNKSR1, CNKSR3, CNN1,
CNN2, CNN3, CNNM2, CNNM3, CNNM4, CNOT1, CNOT10, CNOT11, CNOT12, CNOT2, CNOT3, CNOT4, CNOT6, CNOT6L, CNOT7, CNOT8, CNOT9, CNP, CNPPD1, CNPY2, CNPY3, CNPY4, CNRIP1, CNST, CNTD1,
CNTFR, CNTLN, CNTN6, CNTNAP2, CNTNAP3B, CNTRL, CNTROB, COA1, COA3, COA4, COA5, COA6, COA7, COA8, COASY, COBL, COBLL1, COCH, COG1, COG2, COG3, COG4, COG5, COG6, COG7,
COG8, COIL, COL11A2, COL12A1, COL13A1, COL17A1, COL18A1, COL1A1, COL20A1, COL22A1, COL27A1, COL4A1, COL4A2, COL4A3, COL4A4, COL4A5, COL4A6, COL5A1, COL6A1, COL6A2, COL7A1, COL8A1, COL8A2, COL9A2, COL9A3,
COLEC11, COLGALT1, COLGALT2, COMMD1, COMMD10, COMMD2, COMMD3, COMMD3-BMI1, COMMD4, COMMD5, COMMD6, COMMD7, COMMD8, COMMD9, COMT, COMTD1, COP1, COPA, COPB1, COPB2, COPE, COPG1, COPG2, COPRS, COPS2,
COPS3, COPS4, COPS5, COPS6, COPS7A, COPS7B, COPS8, COPS9, COPZ1, COQ10A, COQ10B, COQ2, COQ3, COQ4, COQ5, COQ6, COQ7, COQ8A, COQ8B, COQ9, CORO1A, CORO1B, CORO1C, CORO2A, CORO2B,
CORO6, CORO7, CORO7-PAM16, CORT, COTL1, COX10, COX11, COX14, COX15, COX16, COX17, COX18, COX19, COX20, COX4I1, COX5A, COX5B, COX6A1, COX6B1, COX6B2, COX6C, COX7A2, COX7A2L, COX7B, COX7C,
COX8A, COXFA4, COXFA4L2, COXFA4L3, CPA4, CPAMD8, CPAP, CPD, CPE, CPEB1, CPEB2, CPEB3, CPEB4, CPED1, CPLANE1, CPLANE2, CPLX1, CPLX2, CPM, CPNE1, CPNE2, CPNE3, CPNE5, CPNE7, CPNE8,
CPOX, CPPED1, CPQ, CPS1, CPSF1, CPSF2, CPSF3, CPSF4, CPSF4L, CPSF6, CPSF7, CPT1A, CPT1B, CPT1C, CPT2, CPTP, CPVL, CR2, CRABP1, CRABP2, CRACD, CRACDL, CRACR2A, CRACR2B, CRADD,
CRAMP1, CRAT, CRB1, CRB3, CRBN, CRCP, CREB1, CREB3, CREB3L1, CREB3L2, CREB3L4, CREB5, CREBBP, CREBL2, CREBRF, CREBZF, CREG1, CREG2, CRELD1, CRELD2, CREM, CRHR1, CRIM1, CRIP1, CRIP2,
CRIPAK, CRIPT, CRISPLD1, CRISPLD2, CRK, CRKL, CRLF1, CRLF3, CRLS1, CRNKL1, CROCC, CROT, CRTAP, CRTC1, CRTC2, CRTC3, CRY1, CRY2, CRYBG1, CRYBG2, CRYBG3, CRYGS, CRYL1, CRYM, CRYZ,
CRYZL1, CS, CSAD, CSAG1, CSDE1, CSE1L, CSF1, CSF1R, CSGALNACT1, CSGALNACT2, CSH2, CSHL1, CSK, CSKMT, CSMD1, CSMD3, CSNK1A1, CSNK1D, CSNK1E, CSNK1G1, CSNK1G2, CSNK1G3, CSNK2A1, CSNK2A2, CSNK2B,
CSPG4, CSPG5, CSPP1, CSRNP1, CSRNP2, CSRNP3, CSRP1, CSRP2, CST3, CSTB, CSTF1, CSTF2, CSTF2T, CSTF3, CSTPP1, CT45A10, CT62, CT83, CTBP1, CTBP2, CTBS, CTC1, CTCF, CTDNEP1, CTDP1,
CTDSP1, CTDSP2, CTDSPL, CTDSPL2, CTF1, CTH, CTHRC1, CTIF, CTNNA1, CTNNAL1, CTNNB1, CTNNBIP1, CTNNBL1, CTNND1, CTNS, CTPS1, CTPS2, CTR9, CTRL, CTSA, CTSB, CTSC, CTSD, CTSF, CTSH,
CTSK, CTSL, CTSO, CTSV, CTSW, CTSZ, CTTN, CTTNBP2, CTTNBP2NL, CTU1, CTU2, CTXN1, CUEDC1, CUEDC2, CUL1, CUL2, CUL3, CUL4A, CUL4B, CUL5, CUL7, CUL9, CUTA, CUTC, CUX1,
CWC15, CWC22, CWC25, CWC27, CWF19L1, CWF19L2, CXADR, CXCL1, CXCL16, CXCL2, CXCL3, CXCL8, CXCR1, CXCR4, CXCR6, CXorf38, CXorf58, CXXC1, CXXC4, CXXC5, CYB561, CYB561A3, CYB561D1, CYB561D2, CYB5A,
CYB5B, CYB5D1, CYB5D2, CYB5R1, CYB5R2, CYB5R3, CYB5R4, CYB5R5, CYBA, CYBB, CYBC1, CYBRD1, CYC1, CYCS, CYFIP1, CYFIP2, CYGB, CYLD, CYP1A1, CYP1B1, CYP20A1, CYP24A1, CYP26B1, CYP27B1, CYP2D6,
CYP2D7, CYP2E1, CYP2J2, CYP2R1, CYP2S1, CYP2U1, CYP39A1, CYP3A5, CYP46A1, CYP4F11, CYP4F22, CYP4V2, CYP51A1, CYREN, CYRIA, CYRIB, CYSRT1, CYSTM1, CYTH1, CYTH2, CYTH3, CYTH4, CYTIP, CYTL1, CZIB,
D2HGDH, DAAM1, DAAM2, DAB1, DAB2, DAB2IP, DACT1, DACT3, DAD1, DAG1, DAGLA, DAGLB, DALRD3, DAND5, DAO, DAP, DAP3, DAPK1, DAPK2, DAPK3, DARS1, DARS2, DAXX, DAZAP1, DAZAP2,
DBF4, DBF4B, DBI, DBN1, DBNDD1, DBNDD2, DBNL, DBP, DBR1, DBT, DCAF1, DCAF10, DCAF11, DCAF12, DCAF13, DCAF15, DCAF16, DCAF17, DCAF4, DCAF4L2, DCAF5, DCAF6, DCAF7, DCAF8, DCAKD,
DCBLD1, DCBLD2, DCDC2B, DCK, DCLK2, DCLRE1A, DCLRE1B, DCLRE1C, DCN, DCP1A, DCP1B, DCP2, DCPH1, DCT, DCTD, DCTN1, DCTN2, DCTN3, DCTN4, DCTN5, DCTN6, DCTPP1, DCUN1D1, DCUN1D2, DCUN1D3,
DCUN1D4, DCUN1D5, DCXR, DDA1, DDAH1, DDAH2, DDB1, DDB2, DDHD1, DDHD2, DDI2, DDIAS, DDIT3, DDIT4, DDIT4L, DDN, DDOST, DDR1, DDR2, DDRGK1, DDX1, DDX10, DDX11, DDX17, DDX18,
DDX19A, DDX19B, DDX21, DDX23, DDX24, DDX25, DDX27, DDX28, DDX31, DDX39A, DDX39B, DDX3X, DDX3Y, DDX41, DDX42, DDX46, DDX47, DDX49, DDX5, DDX50, DDX51, DDX52, DDX54, DDX55, DDX56,
DDX59, DDX6, DDX60, DDX60L, DEAF1, DECR1, DECR2, DEDD, DEDD2, DEF6, DEF8, DEFB121, DEGS1, DEK, DELE1, DEMA1, DENND10, DENND11, DENND1A, DENND1B, DENND1C, DENND2B, DENND2C, DENND2D, DENND3,
DENND4A, DENND4B, DENND4C, DENND5A, DENND5B, DENND6A, DENND6B, DENR, DEPDC1, DEPDC1B, DEPDC4, DEPDC5, DEPDC7, DEPP1, DEPTOR, DERA, DERL1, DERL2, DERL3, DERPC, DESI1, DESI2, DET1, DEXI, DFFA,
DFFB, DGAT1, DGAT2, DGCR2, DGCR6L, DGCR8, DGKA, DGKD, DGKE, DGKG, DGKH, DGKQ, DGKZ, DGLUCY, DGUOK, DHCR24, DHCR7, DHDDS, DHDH, DHFR, DHFR2, DHH, DHODH, DHPS, DHRS1,
DHRS11, DHRS12, DHRS13, DHRS2, DHRS3, DHRS4, DHRS4L2, DHRS7, DHRS7B, DHRSX, DHTKD1, DHX15, DHX16, DHX29, DHX30, DHX32, DHX33, DHX34, DHX35, DHX36, DHX37, DHX38, DHX40, DHX57, DHX58,
DHX8, DHX9, DIABLO, DIAPH1, DIAPH2, DIAPH3, DICER1, DIDO1, DIMT1, DIO1, DIO2, DIO3, DIP2A, DIP2B, DIP2C, DIPK1A, DIPK1B, DIPK2A, DIS3, DIS3L, DIS3L2, DISP1, DISP2, DISP3, DIXDC1,
DKC1, DKFZp434P228, DKK1, DKKL1, DLAT, DLC1, DLD, DLEU1, DLG1, DLG2, DLG3, DLG4, DLG5, DLGAP1, DLGAP4, DLGAP5, DLK2, DLL1, DLL4, DLST, DLX1, DLX2, DLX3, DLX4, DMAC2,
DMAC2L, DMAP1, DMBT1, DMC1, DMD, DMGDH, DMKN, DMPK, DMRT2, DMRTA1, DMTF1, DMTN, DMWD, DMXL1, DMXL2, DNA2, DNAAF1, DNAAF10, DNAAF11, DNAAF19, DNAAF2, DNAAF3, DNAAF4, DNAAF5, DNAAF6,
DNAAF8, DNAAF9, DNAH14, DNAH17, DNAH2, DNAH5, DNAH7, DNAH8, DNAI1, DNAI3, DNAI4, DNAI7, DNAJA1, DNAJA2, DNAJA3, DNAJA4, DNAJB1, DNAJB11, DNAJB12, DNAJB14, DNAJB2, DNAJB4, DNAJB5, DNAJB6, DNAJB7,
DNAJB9, DNAJC1, DNAJC10, DNAJC11, DNAJC12, DNAJC13, DNAJC14, DNAJC16, DNAJC17, DNAJC18, DNAJC19, DNAJC2, DNAJC21, DNAJC24, DNAJC25, DNAJC25-GNG10, DNAJC27, DNAJC28, DNAJC3, DNAJC30, DNAJC4, DNAJC5, DNAJC6, DNAJC7, DNAJC8,
DNAJC9, DNAL1, DNAL4, DNALI1, DNASE1, DNASE1L1, DNASE1L2, DNASE2, DND1, DNER, DNLZ, DNM1, DNM1L, DNM2, DNM3, DNMBP, DNMT1, DNMT3A, DNMT3B, DNPEP, DNPH1, DNTT, DNTTIP1, DNTTIP2, DOC2A,
DOC2B, DOCK1, DOCK10, DOCK11, DOCK2, DOCK3, DOCK4, DOCK5, DOCK6, DOCK7, DOCK8, DOCK9, DOHH, DOK1, DOK2, DOK3, DOK4, DOK5, DOK7, DOLK, DOLPP1, DONSON, DOP1A, DOP1B, DORIP1,
DOT1L, DPAGT1, DPCD, DPEP2, DPF1, DPF2, DPF3, DPH1, DPH2, DPH3, DPH5, DPH6, DPH7, DPM1, DPM2, DPM3, DPP3, DPP4, DPP7, DPP8, DPP9, DPY19L1, DPY19L3, DPY19L4, DPY30,
DPYD, DPYSL2, DPYSL3, DPYSL4, DPYSL5, DQX1, DR1, DRAM1, DRAM2, DRAP1, DRAXIN, DRC10, DRC3, DRC4, DRC8, DRC9, DRD4, DRG1, DRG2, DROSHA, DSC2, DSC3, DSCC1, DSE, DSG2,
DSN1, DSP, DST, DSTN, DSTYK, DTD1, DTD2, DTL, DTNB, DTNBP1, DTWD1, DTWD2, DTX2, DTX3, DTX3L, DTX4, DTYMK, DUOX1, DUOXA1, DUS1L, DUS2, DUS3L, DUS4L, DUSP1, DUSP10,
DUSP11, DUSP12, DUSP13B, DUSP14, DUSP16, DUSP18, DUSP19, DUSP2, DUSP22, DUSP23, DUSP28, DUSP3, DUSP4, DUSP5, DUSP6, DUSP7, DUSP8, DUSP9, DUT, DVL1, DVL2, DVL3, DXO, DYM, DYNC1H1,
DYNC1I1, DYNC1I2, DYNC1LI1, DYNC1LI2, DYNC2H1, DYNC2I1, DYNC2I2, DYNC2LI1, DYNLL1, DYNLL2, DYNLRB1, DYNLRB2, DYNLT1, DYNLT2, DYNLT2B, DYNLT3, DYNLT4, DYRK1A, DYRK1B, DYRK2, DYRK3, DYRK4, DYSF, DZANK1, DZIP1L,
DZIP3, E2F1, E2F2, E2F3, E2F4, E2F5, E2F6, E2F7, E2F8, E4F1, EAF1, EAF2, EAPP, EARS2, EBAG9, EBF1, EBF2, EBF4, EBNA1BP2, EBP, EBPL, ECD, ECE1, ECE2, ECH1,
ECHDC1, ECHDC2, ECHDC3, ECHS1, ECI1, ECI2, ECM1, ECPAS, ECSIT, ECT2, EDC3, EDC4, EDEM1, EDEM2, EDEM3, EDF1, EDN1, EDN2, EDRF1, EEA1, EED, EEF1A1, EEF1A2, EEF1AKMT1, EEF1AKMT2,
EEF1AKMT3, EEF1AKMT4, EEF1AKMT4-ECE2, EEF1B2, EEF1D, EEF1E1, EEF1E1-BLOC1S5, EEF1G, EEF2, EEF2K, EEF2KMT, EEFSEC, EEIG1, EEIG2, EEPD1, EFCAB11, EFCAB13, EFCAB14, EFCAB3, EFCAB5, EFCAB6, EFCAB7, EFCAB9, EFCC1, EFEMP2,
EFHB, EFHC1, EFHC2, EFHD1, EFHD2, EFL1, EFNA1, EFNA2, EFNA3, EFNA4, EFNA5, EFNB1, EFNB2, EFNB3, EFR3A, EFR3B, EFTUD2, EGF, EGFL7, EGFL8, EGFR, EGLN1, EGLN2, EGLN3, EGR1
